SC-101092 (ITGB3BP)
Homo sapiens, Harmonizome dataset NURSA Protein Complexes

Set type: protein complex
Association: protein-protein complex associations by identification of protein in complex recovered using IP-MS
Measurement: protein complex by immuno-precipitation followed by mass spectrometry

Genes (54):
- ACTG1 (actin gamma 1)
- ACTG2 (actin gamma 2, smooth muscle)
- ALYREF (Aly/REF export factor)
- CDC5L (cell division cycle 5 like)
- CLTC (clathrin heavy chain)
- CRCP (CGRP receptor component)
- CSTA (cystatin A)
- DARS1 (aspartyl-tRNA synthetase 1)
- DCD (dermcidin)
- DDX5 (DEAD-box helicase 5)
- EDRF1 (erythroid differentiation regulatory factor 1)
- EEF1A1 (eukaryotic translation elongation factor 1 alpha 1)
- EEF1G (eukaryotic translation elongation factor 1 gamma)
- EXOSC9 (exosome component 9)
- FLACC1 (flagellum associated containing coiled-coil domains 1)
- FLNA (filamin A)
- HNRNPU (heterogeneous nuclear ribonucleoprotein U)
- HSP90AA1 (heat shock protein 90 alpha family class A member 1)
- HSP90AB1 (heat shock protein 90 alpha family class B member 1)
- HSPA1B (heat shock protein family A (Hsp70) member 1B)
- HSPA2 (heat shock protein family A (Hsp70) member 2)
- HSPA5 (heat shock protein family A (Hsp70) member 5)
- HSPA6 (heat shock protein family A (Hsp70) member 6)
- HSPA8 (heat shock protein family A (Hsp70) member 8)
- LMNA (lamin A/C)
- LMNB2 (lamin B2)
- MAD1L1 (mitotic arrest deficient 1 like 1)
- MDH2 (malate dehydrogenase 2)
- MEN1 (menin 1)
- MYH9 (myosin heavy chain 9)
- NUCLEOLIN (nucleolin multifunctional protein)
- NUMA1 (nuclear mitotic apparatus protein 1)
- PGAM5 (PGAM family member 5, mitochondrial serine/threonine protein phosphatase)
- PKD1L3 (polycystin 1 like 3, transient receptor potential channel interacting)
- RBBP7 (RB binding protein 7, chromatin remodeling factor)
- RPL10A (ribosomal protein L10a)
- RPS3 (ribosomal protein S3)
- RPS4X (ribosomal protein S4 X-linked)
- RTL1 (retrotransposon Gag like 1)
- RUVBL2 (RuvB like AAA ATPase 2)
- SCHIP1 (schwannomin interacting protein 1)
- SF3A1 (splicing factor 3a subunit 1)
- SF3B2 (splicing factor 3b subunit 2)
- SF3B3 (splicing factor 3b subunit 3)
- SNRPA1 (small nuclear ribonucleoprotein polypeptide A')
- STC2 (stanniocalcin 2)
- SYNE1 (spectrin repeat containing nuclear envelope protein 1)
- TBL3 (transducin beta like 3)
- TOP2A (DNA topoisomerase II alpha)
- TOP2B (DNA topoisomerase II beta)
- TUBA3E (tubulin alpha 3e)
- TUBB (tubulin beta class I)
- TUBB2A (tubulin beta 2A class IIa)
- TUBB6 (tubulin beta 6 class V)
